forebrain neuron development (GO:0021884)
Danio rerio, FishEnrichr library GO Biological Process GeneRIF Predicted zscore

Set type: genes predicted for the term from their co-expression with genes already linked to it

Genes (64):
- tnnt3a (troponin T type 3a (skeletal, fast))
- myod1 (myogenic differentiation 1)
- robo4 (roundabout, axon guidance receptor, homolog 4 (Drosophila))
- fgf23 (fibroblast growth factor 23)
- irx4a (iroquois homeobox 4a)
- ebf3a (EBF transcription factor 3a)
- ptmaa (prothymosin alpha a)
- fosab (Fos proto-oncogene, AP-1 transcription factor subunit b)
- egfra (epidermal growth factor receptor a (erythroblastic leukemia viral (v-erb-b) oncogene homolog, avian))
- sim1a (SIM bHLH transcription factor 1a)
- egfl6 (EGF like domain multiple 6)
- tcf21 (transcription factor 21)
- tmsb4x (thymosin beta 4 X-linked)
- mul2 (mitochondrial E3 ubiquitin protein ligase 2)
- tbx2a (T-box transcription factor 2a)
- gdnfa (glial cell derived neurotrophic factor a)
- pitx3 (paired-like homeodomain 3)
- srgap2 (SLIT-ROBO Rho GTPase activating protein 2)
- ldb2a (LIM domain binding 2a)
- nphs1 (NPHS1 adhesion molecule, nephrin)
- ascl1b (achaete-scute family bHLH transcription factor 1b)
- smad9 (SMAD family member 9)
- tcf7l2 (transcription factor 7 like 2)
- ntn1b (netrin 1b)
- pax7a (paired box 7a)
- avpr1ab (arginine vasopressin receptor 1Ab)
- mthfd1a (methylenetetrahydrofolate dehydrogenase (NADP+ dependent) 1a, methenyltetrahydrofolate cyclohydrolase, formyltetrahydrofolate synthetase)
- tshz3b (teashirt zinc finger homeobox 3b)
- twsg1a (twisted gastrulation BMP signaling modulator 1a)
- crb3a (crumbs cell polarity complex component 3a)
- evx2 (even-skipped homeobox 2)
- musk (muscle, skeletal, receptor tyrosine kinase)
- ascl1a (achaete-scute family bHLH transcription factor 1a)
- hcrt (hypocretin neuropeptide precursor)
- galr2b (galanin receptor 2b)
- ifng1r (interferon gamma related)
- ppp3ca (protein phosphatase 3, catalytic subunit, alpha isozyme)
- nkx2-5 (NK2 homeobox 5)
- six1b (SIX homeobox 1b)
- otpb (orthopedia homeobox b)
- ccndx (cyclin Dx)
- slc6a5 (solute carrier family 6 member 5)
- aicda (activation induced cytidine deaminase)
- vegfd (vascular endothelial growth factor D)
- elavl4 (ELAV like RNA binding protein 4)
- dbx1b (developing brain homeobox 1b)
- draxina (dorsal inhibitory axon guidance protein a)
- abrab (actin binding Rho activating protein b)
- nr5a1a (nuclear receptor subfamily 5, group A, member 1a)
- npas4l (neuronal PAS domain protein 4 like)
- ly86 (lymphocyte antigen 86)
- nr2f2 (nuclear receptor subfamily 2, group F, member 2)
- asic4a (acid sensing ion channel subunit family member 4a)
- tox (thymocyte selection-associated high mobility group box)
- nr2f1a (nuclear receptor subfamily 2, group F, member 1a)
- asic1a (acid sensing ion channel subunit 1a)
- chn1 (chimerin 1)
- lmx1bb (LIM homeobox transcription factor 1, beta b)
- mab21l1 (mab-21-like 1)
- otpa (orthopedia homeobox a)
- en1a (engrailed homeobox 1a)
- smad7 (SMAD family member 7)
- LOC100149700
- dla (deltaA)
